# insulin receptor signaling pathway (GO:0008286)

Organism: Drosophila melanogaster
Source: FlyEnrichr library GO Biological Process GeneRIF Predicted zscore
Set type: genes predicted for the term from their co-expression with genes already linked to it

Genes (34):
Kdm2, Pi3K92E, Rok, Hipk, sd, step, pds5, Ge-1, aop, Src42A, trr, Akap200, ex, babo, Map205, shn, inc, Ssu72, Akt, Cdc42, Spc105R, robo1, kibra, E2f1, scny,
mop, Dark, Vang, Tis11, AGO2, Pak3, kuz, Wnt5, l(2)gd1
